Organism: Homo sapiens
Source: miEAA, NPInter mature

microRNAs (58):
hsa-miR-374a-3p, hsa-miR-154-3p, hsa-miR-520b-3p, hsa-miR-520d-5p, hsa-miR-488-3p, hsa-miR-454-3p, hsa-miR-301a-3p, hsa-miR-520e-3p, hsa-miR-362-5p, hsa-miR-374b-3p, hsa-miR-93-3p, hsa-miR-301b-3p, hsa-miR-302e, hsa-miR-526b-3p, hsa-miR-4644, hsa-miR-25-3p, hsa-miR-452-3p, hsa-miR-130b-3p, hsa-miR-4295, hsa-miR-505-3p, hsa-miR-155-3p, hsa-miR-302b-3p, hsa-miR-1224-3p, hsa-miR-421, hsa-miR-132-3p,
hsa-miR-340-5p, hsa-miR-4735-5p, hsa-miR-487a-3p, hsa-miR-3666, hsa-miR-373-3p, hsa-miR-19b-1-5p, hsa-miR-185-3p, hsa-miR-520a-5p, hsa-miR-19a-3p, hsa-miR-520c-3p, hsa-miR-223-3p, hsa-miR-329-3p, hsa-miR-212-5p, hsa-miR-302a-3p, hsa-miR-129-5p, hsa-miR-4306, hsa-miR-506-3p, hsa-miR-20b-3p, hsa-miR-328-3p, hsa-miR-302d-3p, hsa-miR-138-2-3p, hsa-miR-372-3p, hsa-miR-130a-3p, hsa-miR-18a-3p, hsa-miR-371a-3p,
hsa-miR-519d-3p, hsa-miR-106a-3p, hsa-miR-212-3p, hsa-miR-21-3p, hsa-miR-374c-5p, hsa-miR-18b-5p, hsa-miR-152-3p, hsa-miR-106b-3p

microRNA set: VMP1
